# chemorepulsion involved in postnatal olfactory bulb interneuron migration

Organism: Mus musculus
Source: Gene Ontology annotations
Aspect: biological process
Evidence codes: IEA electronic annotation; ISO sequence orthology

The creation and reception of signals that repel olfactory bulb interneurons from the subventricular zone as a component process in tangential migration.

Genes annotated directly (2):
- Robo1 (roundabout guidance receptor 1): involved in, ISO
- Slit2 (slit guidance ligand 2): involved in, IEA; ISO

Identifier: GO:0021836
Synonyms: negative chemotaxis involved in postnatal olfactory bulb interneuron migration
Parent terms: is a negative chemotaxis; part of postnatal olfactory bulb interneuron migration
